Gene set: ZBTB7C
Species: Homo sapiens
Database: Harmonizome dataset JASPAR Predicted Human Transcription Factor Targets 2025
Description: zinc finger and BTB domain containing 7C.  (NCBI Entrez Gene Database, 201501)
Link: https://ncbi.nlm.nih.gov/gene/201501
Set type: transcription factor
Association: target gene-transcription factor associations predicted using known transcription factor binding site motifs
Measurement: association by computational motif search

Genes (2500):
MC5R DHRSX ZNF200 ZBED1 KRT1 TUBGCP2 PRR20E PIP4P2 MAGEA1 PPP1R2B POTEF SCYGR3 SCYGR6 CHRNE P2RY8 DSC3 DUX4 CTAG1B H4C15 PNMA6F DUSP13B BEX2 LRRC4B LNX1 SCYGR1
CT45A8 SMIM44 ELFN2 H2AB2 TNNI3 SEMA6B PRKAR1B TEX28 TKTL1 PDE4C SBDS TAGLN2 RGS9BP PPP1R9B TRIM6-TRIM34 OLFM2 TMUB1 SPATC1L SLC75A1 TNFRSF8 GAL3ST3 MNS1 SETDB2 ZNF784 LRRC27
STK32C MYCBP2 MRPL41 PNMA5 KRT9 OPN1MW3 JAZF1 NRAS KCNH8 HMGA1 RBM14-RBM4 TCF7L2 HOXC10 CDKN2A GALNT9 CNOT12 POLR2J3 CHTF8 DERPC ASTL TMSB15C C3 CBFA2T3 TSTD1 NONO
GALNS CALY CACNB4 DYRK1B CNKSR3 RNASE1 KLHL21 CXCL12 PHF23 ZNF787 ELOVL6 SLIT3 CTAG2 ABL2 SLC34A3 POLR1A CDC42EP5 KLHL5 KCNN4 NFATC1 CLUL1 INTS5 CAB39L N4BP2 SLC25A6
SLC17A7 SYNCRIP COBL ANP32E POTEB3 MSTO1 RBFA VCY ADI1 SCGB1C2 H3C7 TMEM52 GNPDA1 CBLN1 MTCL2 GREB1L PCBP3 HDAC7 SEMA5A PRDM10 TUBB ELP5 TREX2 CLSTN1 FBXL16
EIF5AL1 SHANK1 SLC25A23 CXXC1 CT45A10 FIGNL2 SLC39A13-AS1 MYO1E FBXL15 MAGEA3 TDRP PLIN3 MEMO1 LRRC3C SUMO2 GJA4 PALM3 ACTRT3 TAL1 UNC13D GRIFIN CT45A7 GDF11 TCF3 FOXJ1
PANX2 S100A5 ITIH5 TTYH1 ANKRD11 ANKRD33 USP12 KRT2 SYT13 ATXN1 ASH1L TRIM3 DKK3 SNAI1 KIAA2013 LAMP2 DAND5 CTXN1 AMOT EDC3 HAUS6 SPIN2B COMP QPRT RBPJL
ELFN1 PRPF31 UNC93B1 OXER1 RNF208 ACER1 ACAA1 ACVR1C LCNL1 ACSF3 RFPL3 IFITM5 HOXB9 MSRB1 PPIP5K1 TIAM2 PPP2R1B PSMC3 BCAN PGF KDM5B C1QL3 ADGRB1 ITGB2 NTN4
SH3BP2 ZNF791 PEG10 PLEKHA7 MAP3K9 LMNB2 TFPT PRKAA1 FLOT2 RRS1 RBSN LRCH2 SEC14L3 ARPIN-AP3S2 ERAS TTC9 LEP HRNR CHD6 DOCK11 SLC5A5 ARMCX2 TMEM175 SHC2 PADI6
NUDT1 MRM2 NPIPA8 HYOU1 MOB3C ARF3 NUDT16 AFAP1 KLC3 SALL1 WIZ FXYD6-FXYD2 KLF16 DNAJC24 DCDC1 OSBPL2 TLE4 SPG7 MAG LARP1B ARMC6 SLC30A1 RBL1 HNRNPA0 DPYSL4
UPF1 GBX1 BPI POMGNT2 SLC38A3 IQSEC2 DTX3 PAGE1 CACNG1 TPGS1 UBE2M ABHD3 MIB1 FADS6 TMEM160 EGR3 ATP5F1D TXNL4A CAPRIN1 CELA3B EIF4EBP1 YY1AP1 HSP90B1 FBXO3 CNRIP1
NACC1 MPZ TBCD GRIPAP1 ERRFI1 TATDN2 KRT17 CERS6 DGCR6L RAPSN COL4A3 CEP112 ZNF695 MMP24 ANGPTL4 PRICKLE1 NANOS1 PDSS2 CHST1 MAZ CIZ1 EEFSEC DUOX1 NPIPB15 CEACAM5
NCAPH2 MAGEA4 NDUFAB1 SGCE DCUN1D3 ERI2 ZBTB18 MCRIP1 LCN8 KIAA1755 DYNC1LI2 AMN PMEPA1 GPAA1 TLCD2 PMF1-BGLAP FTCD CADPS ZDHHC9 SLITRK4 RHBG CCDC117 EME1 PDZD2 MYO18A
POLGARF YTHDC1 FMNL3 EPB42 KRT24 ARHGAP39 ETFB KRTAP10-11 ELL LPAR2 MRPL30 NUCKS1 KRT18 TGFBR3L FEM1C HACL2 TRPV4 PTPRN SLC12A3 LGI2 SMIM17 ABI1 SLC32A1 TBXA2R PPP3CA
SPNS2 PNMA6E MROH6 ADAMTS13 MAFG MEI1 SNED1 SP4 GDNF ATRX LOC102724428 GAK CPNE7 MKNK1 RPL7A MED22 DDAH2 TMEM120A MYZAP LGALS12 KNDC1 OR10H4 RAB2A NTNG2 CRLF1
DHX15 ACADVL OLA1 MIS12 MAGEC2 FAM168A ZFYVE1 PGAM2 MECOM CLOCK ZNF385A SYCP2 FAM217B P2RX5 ARR3 ANKRD36B FKRP TCN2 RGN KLHL7 NDUFB3 MYLK3 FAHD1 NAT9 SLC38A12
HAGH NKAIN3 SHQ1 KRT76 ARHGAP9 TELO2 TMEM168 VPS35L RBFOX3 CYTH3 AKIP1 DENND2B ZNF667 PARD3 LMBR1 TCEA1 ACD POLG2 KRT77 CHRFAM7A NNAT KRT14 H2BC4 HDDC3 NME3
PLEC CDK5R2 MYO18B COL9A2 TRIM46 RPH3AL OR2AP1 CABP5 SULT4A1 CST5 RAB25 PTGIR BICD2 DUSP13A NPC1L1 LCN10 RUFY2 COL7A1 KRTAP9-9 KRTAP9-4 LRRC75A AEBP1 TRIM37 SRCIN1 FGF16
RAB40B UBASH3A SLBP AFDN SFT2D1 USP49 KCTD9 HYCC1 CDH9 ARHGEF39 DLK2 RBM4B PPM1K KANK3 HSPA14 CDNF MSANTD7 FANCI GIPC1 PGBD5 RHEB GPR84 RBMX SLC35A2 CAMKK2
LHB CEP95 KCNK17 PIEZO1 LOXHD1 BTBD2 NDUFA11 ZBTB34 RIPOR1 PLCB2 ZNF556 RUVBL1 ADAM7 SNTG2 TNIP2 PITPNM3 ANKRD18A ELOVL1 AGPAT3 CRPPA SCAI MTNAP1 EDDM3B NUP58 MYL6
NEURL4 SHANK2 ABHD1 SUPT4H1 B4GALNT4 LRFN1 KRT36 PER1 RORA SEMA4B COL4A4 RAB29 SLC19A1 SH3PXD2B OSBPL1A SMIM22 SEPTIN12 SNTA1 CSK TOX3 SOX11 TACC3 CACNB1 HCN2 NPAS1
ANHX LRRC59 PTGER1 NHEJ1 SLC4A1 LRIF1 CSRNP1 TEX22 UBA7 MSI1 TMEM92 RNF212 TMEM41B CUX1 XAF1 TFR2 SLC12A4 WDR37 AXIN1 PMAIP1 MSLN DPEP3 PRXL2B ADAMTS4 TRAPPC3
KRABD3 GFY PTH2 EGFL7 TPTEP2-CSNK1E LRRC41 AKT2 SRFBP1 SYNGR3 SFTPA2 CDC50A CLCF1 PCGF1 CRLF3 MAGEA2B NHERF2 SBK2 RAX2 TMCC3 GPT ADAM11 DAPK3 ZNF521 RAB3B TRPV2
LONP1 EML2 SP7 LOC102724560 BRIP1 MYBPC2 ATP8B3 CWF19L1 SUSD6 KCNJ11 NLRP2B IDI1 VDAC2 CELA3A NRXN2 RNGTT FAM163B CSTB HAND2 SEL1L3 ZNF692 FAM171A2 BARHL1 CWC25 CDPF1
SPDYE10 RBM12B DENND4A GFI1 RPL36 TACC2 NUAK1 SLC24A1 HSPA1L CLDN7 TRAPPC5 USPL1 AKAP8 DTX1 RNASE7 FUT7 DGLUCY SDC1 CPT1B RAMP3 DIRAS1 AK3 PPP1R13B DUSP4 KDM5C
KLK5 DNAAF8 KIAA2012 NANOS3 HELZ2 TLE2 DQX1 PABPC1L2B NR5A1 RUFY4 DCBLD1 TMC6 CELF3 KLK12 GFPT1 THOC3 HNRNPR TNF CAMKV TMEM59L SIRT5 MERTK HOXA1 MEGF11 IGLL1
C1D KCTD11 KCTD7 CRHR2 WLS PMIS2 PYCR2 STYX TNFRSF12A NTAQ1 RHOC MBOAT2 UBE2J1 PAXIP1 IL13 OBP2B GADD45B OXA1L RLBP1 TMEM121B REEP5 MBIP IRX5 SELENOW HSPA5
SHROOM1 TAPT1 CCDC57 NCBP2 NCBP2AS2 POC1A PPIL6 NMT2 PROC FAM151B PIEZO2 TCEAL6 PRMT1 STARD7 PTPRZ1 FOSL1 KRT5 NLRP3 SNCA TPTE2 PLPP2 LAMC1 IFI6 TREM2 UBL4A
COX6C DOLK EIF4E KRTAP9-1 KRTAP9-2 KRTAP9-7 KAT2B PNKD ERCC2 PSMG3 MSL3B LZTS1 SLC12A7 BAMBI HAUS7 CEBPB CEP72 GPR68 WFIKKN1 OPLAH CD164L2 KLK15 SYT15 NKX3-2 RBM33
TMPRSS6 CPAMD8 ANKRD28 WNT11 SAMD11 IQANK1 LDHD CENPB BRAF VTI1B STRN4 BRME1 PRRT4 SH3BP4 ENTHD1 PROM1 DNAJC14 KRTAP12-3 AK1 TTLL10 SCFD2 SLC15A2 SVIL LRRTM1 SEPTIN6
NBAS TEAD3 SH3KBP1 FASN GGTLC3 KCTD10 UBE3B LARP6 ADAMTSL5 REPS1 MYBPC3 NOMO2 TTC7B SPDYE4 TMEM255A THRB CSNK2A2 BCL6B MAGT1 MOGAT2 SMARCA1 ELF2 NRBP2 RBMY1D VASN
KRT79 GATD1 HLCS CTDSP2 TSPAN2 DMAP1 GSTA4 TMCO6 ZNF629 PTPRCAP AGPAT4 UNC13A INPP4B HOXC11 CTC1 MRPL24 CGB8 CGB3 GTF2B ADAM33 SLC4A8 SPTBN1 USP34 FBXL18 XRCC2
NUMBL DACT3 BAIAP3 TSKS RNF103-CHMP3 SQLE SMAD2 KPTN CDKL5 BEND7 MZT2A CREBBP MAGEA12 GUSB KRTAP9-3 TNFRSF11A FOXL3 SUPT20H FAM9A STK26 UACA TSEN34 FKBP10 P3H4 KCNH6
SZT2 MED8 IL2RB ADIPOR1 H3C13 FCER2 SCGB2A2 CDIP1 DDB1 PKMYT1 AIRE NKRF GFRA1 METAP1 ICA1L NDUFC2 OBSL1 PTPN5 MORC3 KATNAL2 PLAG1 JADE2 CLCNKB PTK6 RAB6B
SLC1A5 LPCAT4 IL11 FOXP1 MEGF10 NEMP1 COX10 KMT2E SV2A PIGQ NHLRC4 SCML2 DMXL2 MAP4K5 DDTL BUD13 PLCB3 WDR90 RAPH1 MEIS3 TULP1 PTRHD1 PTPN11 KRTAP5-11 GPR25
TPSG1 CDKN2D ITGA5 ARMCX6 PCYOX1L GPR162 POTEE TSEN54 SHD RRAGC FGR IFT46 ISY1-RAB43 NFKBIA ZNF638 NOP56 PRPH2 PRRT1 RNASET2 GPR31 A2ML1 ID2 GOLGA6L9 NRN1L TMIE
SLC6A4 FKBP8 DZIP1L CRTAC1 UNKL CXCR3 LRCH1 ASB6 PASD1 TLL2 METTL4 NDC80 IRS2 FDXR LRRC3 MAMSTR S1PR5 SCN4B NPPC ZFP37 ATP2B3 ATL3 NT5C HOOK1 WASF2
TRPM7 SPATA12 MAP7D1 LGALS9 TEX38 RFPL2 PPP1R3F IL2RG ZNF703 ACVR1 POLD4 YARS2 TNNT1 FITM2 KCTD17 ADAMTS5 FYCO1 FBRSL1 ADCYAP1R1 CTNNAL1 B3GAT1 ALOX15B VPS13B EML3 IGDCC4
MIER2 MOSPD2 SPPL3 XPO7 COL9A3 MATCAP2 NDUFS5 MYCBP UBIAD1 TDRKH SNAP25 EGFL8 C1QC LLGL1 GUCA1ANB-GUCA1A MIA LENEP ATP6V1E2 PRND ARFGEF2 TEX30 DRD2 B4GALT2 B4GALT4 SATB2
UBXN6 KHSRP LRRC71 USF2 SLC22A11 ZP3 ARC TEX11 C1QTNF12 SCUBE1 DCPH1 SCX MRPL40 BOLA2B GRIK5 ALOX15 KDELR2 PTGES3 FBXO36 HDAC8 PABPC4 IP6K3 RND2 VAT1 PHACTR2
ERLIN1 GPHRA MMP1 ZBTB16 ZNF143 PIPOX KLHL26 SLC4A11 ANKRD36C SLC39A5 GPC4 SSC5D TACC1 ZBTB22 TXN2 NCKAP1 FBXL8 STON1-GTF2A1L MYEOV POC1B-GALNT4 ZDHHC20 TTBK2 MCM7 CFAP20 DLL3
NOSIP RIPPLY3 CST3 GPR173 STAC3 AMT SRMS PLA2G2E PALM TNXB MEX3B TRIOBP TMPRSS9 SAR1A UQCRFS1 SVIP NCR1 HOXC8 WNT4 PRSS51 IRAG2 CELA1 CRB3 DDX19B AARS1
BACE2 TVP23C-CDRT4 RPS13 PSMA7 MYO3B CDK6 SLC6A20 VEGFA SLC25A14 DUSP10 NFKBIL1 IL3RA KISS1R C2CD4C ASCL1 RASGRP3 DPF1 TMEM161A SMG1 CLPX AGA-DT LCN6 PPP1R1B ZNF768 CEP131
PTPRN2 BATF3 ZNF682 NBPF10 RARRES2 BRD4 TGIF1 CEACAM20 KPNA1 NUTM2F EIF4G2 TBC1D3I TAOK3 TBC1D28 TRPM5 KCNQ1 RCAN2 RRAD KRTAP10-8 LRRFIP1 DDX39A ATP9A TIE1 SP9 ANKS3
LELP1 SAT2 CLDN9 PVALEF CD99L2 RASSF3 MIDN HOXB3 HOXB6 PRAG1 GNG12 LY6S CSHL1 ANKRD50 AGPAT2 LINS1 CDON DCHS1 KNCN LOC107987479 GPR108 ETF1 ADD2 DOCK1 SFTPA1
KCNC2 BAHD1 COPB1 KCNN3 PANK4 ADCY2 DNAH3 CSDC2 DSCAM CFP SYNGR2 RAB22A MNT SPAM1 FOXO1 ODF4 NUP214 TAF9 AK6 ADAMTS14 ELMO3 ZBTB39 BGLAP CCZ1B POGZ
POU5F1 ADCY9 TMEM86B PES1 HYAL2 PLPPR3 TCEAL8 RETN DLAT NAALADL1 ZBTB2 GNL2 ZMYM1 ALDH3B2 BICDL2 TOX2 CAPN9 KLC4 KLF15 PGLS APOA4 SDR42E1 CELSR3 RAMP1 MAP2K2
TRRAP CLEC17A OTOG TACSTD2 NADK2 SPG21 TFAP2D PLA2R1 SUGP2 SH2D5 STIL C1RL DCXR NICN1 SMPD2 MAPRE1 ADAM9 TM2D2 C1QL2 PLCH1 LGALS7B MVD COPS6 DNMBP ATP5MC3
SDHB LSAMP PRSS58 FAM236C TMEM107 NIPBL NME7 BLZF1 PRMT5 HYCC2 SLC6A17 VPS13A SNIP1 GNG7 UXS1 DUSP8 MAPK15 MIMS2 HOXA10-HOXA9 PPP1R1A SLC25A29 SKP1 KRT3 DDX10 PLD3
SZRD1 TARS3 FBXL6 GTF2A1 WIPF1 KYAT1 ATP5PD SIGIRR STK10 NEDD8 NEDD8-MDP1 GMPR2 LMF1 PRDX5 TTC3 PIGP CDT1 BCAP29 DNASE1L2 NPHS2 GGH SLC35G5 ITGA1 PELO CCL11
ACSM2B ABCD1 QRICH2 ARHGEF3 NCBP3 RBKS SRL FLCN SCO2 CIRBP TMEM132B ST8SIA6 NPIPA2 FADD PDCD7 UGT2A1 TMEM115 CAPN12 RPL15 MAP7D2 COG2 MAT2A ZC3HAV1L TUT1 CGB1
MTAP SPC24 PEAR1 MS4A4A CES2 CIAO2B TBC1D10A PANO1 HMGA2 MICOS13 TMED7-TICAM2 FANK1 DHX32 CORIN RNF44 NHLRC1 MYL3 LRRC56 DMTN TMED1 PYDC1 SDHD TIMM8B XPO6 RPS6KA3
TMEM114 SLC25A22 ZNF730 ECHDC3 XRCC1 NAA25 EPB41L4A ARHGAP21 METRNL BOD1L2 CLCN4 RNF138 SPAG9 MTRF1 CDHR4 SMIM23 DNM1 CIAO3 SLC25A45 UXT IGFL1 MTMR12 ZNF792 CHCHD7 VPS13C
NIPAL1 NFXL1 OSR1 CYTH1 BCAR1 PDGFRA TMCC1 PEAK1 SDHA CCDC127 ATL2 ADSS2 UBD CTAG1A MRPL14 CENPU SPMAP1 INTS7 DTL INSR SLC25A25 DHX36 VDR BLVRB TPRN
ZBTB24 FAM120A LDHAL6A SEPHS2 CCDC185 MRTFA ZC3H7B LOC390937 NRG2 RIOX2 OR3A2 TTC39B PPP1R27 SMURF2 NRF1 ZFR2 VCPIP1 ANKIB1 ARPC4-TTLL3 MRLN CBX6 PGP TARP CCDC167 STMN1
SLC16A7 GRB10 FIGLA CROCC2 RIPK2 PNCK NEIL2 SPIN2A ZIK1 MCM6 LRRC61 POTEB TNFRSF18 WDR81 SSU72 ALYREF TWF2 PIGS ZBTB12 KLF13 CCDC183 LMO1 NPLOC4 WNT10A VWF
CYP2B6 VPS11 ATRAID BSPH1 TEX261 LY6D SLC7A5 PTGIS ZNF165 BMP8B CDC25B KRIT1 TRAM1 LPAR1 ASPDH JOSD2 IMMP2L PLCD1 SMUG1 NPAS3 KRTAP9-6 CFHR2 ABCC8 ZNF853 DCTPP1
DDX6 POLE POTEI MSH2 MMP28 FAAP24 SNX4 AGAP2 KCNH4 RASL11A TLCD3A AGTPBP1 SLC7A14 RPL23A BBOF1 CLPTM1L USP32 ADRA1D EFHD2 SEL1L BLOC1S2 KIF1B YWHAB NPM3 GSTO2
MOCOS SIN3A DVL2 ADAP1 ZIM2 PEG3 VPS37B ZNF329 MAGEB2 ALG3 EEF1AKMT4-ECE2 EEF1AKMT4 NT5DC3 MIURF ALKBH6 AP3S1 MPO BIRC5 PLK5 HPS1 PFAS MBOAT7 ILF2 LNPK TSGA10IP
SLC45A2 CLDN11 VPS4B RYBP CTSA MOV10L1 LHX3 SOBP CKAP5 RBMXL3 RYR2 PRRC2B ADCY8 LY6S-AS1 CCPG1 PIERCE2 AOPEP CASZ1 ZNF433 MGMT S1PR2 ZNF44 LYSMD4 RPS29 LRR1
LYZL4 OSBP BAG6 ING4 DSCAML1 ZAR1L ZBTB45 FAM167B SSH3 ZNF850 RGS17 PDIA4 ASL PFKL ZNF300 BRCA2 AK7 IQCB1 CASP9 RPL11 TIAL1 RBMY1J RBMY1B RC3H1 PRSS12
ANO9 CDX1 CHIC1 ATP6V1C2 TEPSIN RPRML CEP43 GBA2 APP GSTT2B MTHFSD INHBE FRRS1L DTNB SOS1 CYB561 MATK MEAF6 RMI1 KANK4 ALDH18A1 CCM2 CUTA TMEM130 CCDC102A
AMIGO1 DR1 TMED5 KCNB2 AKT1 BCAR3 SLC9A1 MEX3D AP3M2 IL3 CCDC60 KCND3 TIRAP H2BK1 DNAAF3 LINC02610 SLC7A8 IL22 HEBP2 RPL6 TNFRSF14 FTSJ1 R3HCC1L CCNI RNF157
HSF2 MMACHC PSMB7 PDZD7 RCAN1 GPSM1 TNFRSF4 DBN1 CDC25C LIN54 REC114 MCIDAS SEC16A MICALL1 CSMD3 RTP3 AP3B1 FAM169A LRP12 PTF1A FBXO6 ARL5A PIM2 FAM90A11 POTEG
ZNF41 SHANK3 CHRND S100A12 PIP4K2B NDUFS2 COL11A1 KCNK16 CDYL CDH17 CLDND2 TPST1 CEP170B GLOD5 RGL4 SLC9A7 SLC61A1 MRPS33 TH KANSL1 DIPK1C CHKB LRRC72 ZNF716 TIMM17B
CCDC194 SERPINA1 SLC22A7 FAM171A1 RPS6KA4 UBA2 TXNRD3 APOB TCEA3 AKAP9 OR10G3 ANKRD30BL TSPYL5 CASTOR1 MAPK3 ISYNA1 COX19 GML IFRD2 SPEM2 NMNAT2 BTG1 RAB3A CTAGE8 RABEP2
FOXP2 SPMIP10 TOM1L2 APOA5 TFAP4 NOL4 TLDC2 COPA CRYBB1 UPP2 CTSH BEGAIN TRPM1 NDUFS1 FOXP4 MFAP4 VEZF1 LAMB3 AK5 AQP6 USP46 IRX4 TMTC4 MKNK2 HSPA6
ERLN CA10 MFSD6L DENR HDGFL3 OGFOD3 AIFM3 HEXD FTL PRDX2 RNF126 RAB13 DOCK7 HSD3B7 KLKB1 XAB2 PET100 CCDC28B IL18BP CERS1 TUBB2A CCDC88C SDC3 MPL SLC16A8
CKMT1A ETNK2 SIX6 SPDYE2B SPDYE2 GOLT1A DNMT3A SPDEF IL4R CHCT1 SLC24A4 ZFYVE21 MAGI2 CAP1 IFIT1 RHOBTB1 FSTL3 KRT10 HPSE2 PNPLA1 TTF2 RAVER1 KCNC1 ST20-MTHFS PKP3
DOCK9 BCL2L12 WWC2 DEPTOR H2AC11 FAM81A OR52B6 ACOT11 AURKA CSTF1 TASOR ZNF625 MDM4 MTMR9 EDNRA PLEKHA6 EPHB2 ASTN2 DDX23 UTP6 SH2B2 DDIAS MED13L CCT8 PNLIPRP2
MYO5A ENTPD6 FBXO7 INSM1 ELOF1 CSAG1 TPM2 MAP6D1 PRAM1 FERMT3 GEMIN7 FAM43B FYTTD1 ARSD OR8K5 PACSIN1 FANCB KIAA0040 TMEM37 USB1 TMEM144 CITED2 CFAP157 FAM162B CCDC110
CUEDC1 GOLGA6D GOLGA6B IGFBP7 AFAP1L2 PCSK4 PLXNB3 MARCHF8 FARSB PKN3 RSBN1 HCN1 WNT6 NIP7 TMEM88 UBAP2 JMJD8 RASSF7 HES6 ATP1A4 CYP11B2 DAXX CLCN1 BCL7B BCOR
TAF5L URB2 COASY CBX4 MLNR COPS2 GALK2 PEMT PTPRS DNAJC8 KIF21B SUB1 SERTAD1 NUDT3 FAM89A NID2 PDYN DNAL1 NPRL2 CEP85 ZNF148 NHS ATG16L1 TECPR2 CINP
ZNF804A ZNF445 MAOB RADIL ZIC1 UGT1A1 IL27RA ID1 CENPO NUFIP2 UPK3A FGF22 TMEM117 NTN3 DMRT1 L1CAM NUDT7 TNNT2 ACKR2 FGF14 KIF12 EXOSC4 ADRB3 ZNF467 INTS3
QKI CD1E MEGF9 ETAA1 FAM13C LIN28A HM13 QNG1 TNPO1 GARIN1A CSNK1G1 TNFRSF25 BAK1 TPBGL CENPM SMIM45 H2AZ2 CCL25 FSCN1 RNASEH2B LPAR5 TCEA2 KLHL31 HSPB2 COL5A3
ZNF462 MMRN2 B4GALNT1 DPAGT1 NAPRT RPL10A KRT80 MSH3 DHFR NTSR2 FOXK2 RAET1E TREML2 ZKSCAN5 KLHL15 MSL1 NBPF20 OTOP2 MYBPH MYOZ3 ABCG4 ZNF16 AASS MARCKSL1 POLR1B
GPR161 PRNP CERS2 C1QTNF8 KMT5B ANTKMT INO80 TRIP10 RSRC1 TMEM271 ZNF829 ZNF568 CACNA2D3 TRIM8 ERO1B FKBP5 SRSF1 PHKG1 IGF2BP2 DERL2 CST4 ZGLP1 JAM2 UFSP1 GPER1
DOCK6 RASGRP4 ARHGAP6 LY6H MACROH2A1 LIMS2 SCT MUC5B NKX2-4 ZNF513 DHTKD1 CFAP298 CFAP298-TCP10L SLC41A3 ZNF696 CSNK1E IRF6 MB21D2 UPK3BL1 RPS21-DT RPL17-C18orf32 PON2 TCIRG1 POU3F3 DRC4
GPR52 SEZ6L2 CHEK2 GCC2 BCORL1 PROCR ASIC4 GREP1 IGLON5 RNPEPL1 PPM1N MCOLN3 BCL2L15 STX3 STK40 OSBPL8 BLACAT1 TSPAN8 EPS8 CDC42EP4 LRPAP1 MAPK11 NANOG NAPSA SKOR2
GTPBP10 LMTK3 RASA4 RASA4B TMEM263 PCP2 ERCC8 NDUFAF2 SPIB SAMD3 PUS1 DHRS3 TMEM200A CT45A5 FAAP20 MCTP1 SLC26A1 SRP19 FAIM2 PSME4 LASP1 RANBP1 PCDHB11 KRT78 TBL1X
DLL4 CYP51A1 PLEKHG6 GLS2 PXDN RCC2 RGS18 GP6 WDR54 USP2 SIGLEC15 SOX15 AK4 ULK3 KCNQ4 INF2 TMEM98 CSRP1 ZMYM6 FXYD5 PYGM AHDC1 TCEAL5 RAD17 CLASP1
LITAFD ZNF569 IFI30 CHI3L1 MAP3K12 FITM1 TCF19 CCHCR1 AXIN2 ACSL4 CSNK1D KCNS2 DOK6 PDGFRB SSUH2 STK24 EPHA10 POLR1D GCNT3 TTLL6 FLNB POLR2J2 HMG20B HHATL FAIM
LTB FMOD INTS10 PHETA2 AMER2 WNT7B TBL2 UBL5 KAT8 RMDN3 CNIH2 MUC12 SH3D19 WNK3 AURKC CLDN4 ARHGAP35 LMX1B SCAP FAM180B TTC19 ZSWIM7 ZNF337 SLC44A4 HSF5
MPDU1 GOPC BNIP5 ABHD18 BEND2 RCC1L KDM4C TMEM184A GABARAP KRTAP12-1 RASAL1 MPP2 GPR88 PHF19 ATRIP TPPP3 CD79A PCID2 NDUFS8 TSPAN14 VWA7 S100A9 CCDC27 PKD1L3 BSDC1
ZKSCAN2 IFNL1 DCAF15 ZNF670 SPPL2A CT47A7 CT47A4 CT47A3 CT47A2 CT47A1 CT47A9 CT47A8 CT47A6 CT47A5 CT47A12 CT47A11 CT47A10 SLC7A1 SSRP1 RTP5 KCNG1 AAMP PURG WRN SEPTIN11
FBXL20 GGA2 CCDC154 SERTAD3 HS3ST6 FUBP1 DNAJB4 GIPC2 SCGB3A2 PRSS2 ZNF843 XBP1 CAPN5 GNB1 ADAD2 LAGE3 NPAS2 OXLD1 CSKMT ZGRF1 LHX1 METTL18 HCAR3 HCAR2 LRRTM2
PPP2R3B RASGRP1 CADPS2 PJA1 WEE2 DENND11 CALM3 MMP11 OSBPL3 SRD5A3 CXCL14 ACKR1 LSM2 MXD4 UNC5A RILPL1 RNASEH1 GLRX2 YBX2 ACBD3 SPACDR LRRC45 STARD9 SLF2 RINT1
DDX51 NOC4L PFN3 B4GAT1 CTR9 DUS3L CHRNA3 RBPMS2 CFAP61 FBL FBXO42 CHRNA2 TMEM132C COMTD1 SSTR2 CPT1A PPFIA1 ACBD4 CLIP1 F8A1 F8A2 RTN4 PPP1R1C KLF10 SH2D3A
KIAA0408 TENM2 GARIN2 MEDAG ANK1 MCHR2 PAWR THOC7 APOBEC3D MTDH DPPA2 FRG2 JARID2 ZBED2 MAP9 ELAC2 MOB1B CD70 GRINA SPATA6L SPRED3 GGN BACC1 KRTCAP2 FRAT2
ALAD EMX2 ABCA4 TMEM275 SLC25A37 POLR2E APOBEC3B PRKCA TEP1 PJA2 ACTL7B PRMT9 RGS11 ATF7IP GCN1 MELK PLAGL1 SEMA4G RALGAPA2 MYOCOS USF3 FICD RELL1 MAGOHB FSTL1
BTG3 ITGB8 PIGN RELCH EIF3K CYB5R1 CCDC141 PRRG4 SRSF4 TBC1D10B MYL11 SERPINH1 NDST1 SPTBN4 CPNE1 LYPLA1 DEFB118 MTLN KCNJ8 ARID4B RORB IGSF23 ECSCR LCOR MSANTD3-TMEFF1
RHBDF1 KRTAP4-9 MAP6 MDC1 HEATR5A LSMEM2 NABP2 FHIT BBS9 FAM86B2 FAM86B1 IRX3 FIZ1 CIMAP1B HMOX2 AADACL2 IL1R2 KIF3C ZC3H12A UNC45A PPP1R2 UBALD1 VTI1A TRERF1 KRT6C
KRT6A PEX19 GHSR STX6 PPP2R3A ATAD2 PACS1 MTA1 MSANTD2 SLC43A2 CEP295 FBXO16 FOXR1 KIN FAM236B AK8 KDSR-DT ZNF607 ATG12 EPHB6 ABO RSPO3 TRMT2B USP9Y HOXA10
TM9SF4 GSPT1 AHCTF1 ASMT BDNF PTCH1 RPL8 FOXE1 HOXA7 CRLS1 SRRD HPS4 FGF8 WTIP TRIM69 SIAH3 IKZF2 MRPL51 NCAPD2 MRPL16 KRI1 PRAP1 SEMA6A GLRX3 TSPYL1
DOK7 KCNA7 ANKRD27 FAM184B MMP24OS TRAPPC2 OFD1 KCNT1 DUSP5 MAGEA9 SLC26A11 SLC7A2 TRMO CCDC43 CCDC166 PIGA CPNE9 SSU72L1 SSU72L4 RBFOX2 GNAQ ARHGAP19 ZNF550 PRR33 SRSF12
ARPC1B TPD52L3 CCDC74B PHF5A MYH7 KRTAP9-8 MFSD12 N4BP2L2 USP36 ZNF334 KLK4 CPEB2 CNOT1 EMC6 HTR1D TEX15 LOXL4 AMMECR1L NUTM2E FCGBP NOPCHAP1 LHX4 POLR2D GPRIN2 SH3BP1
PEX14 SOX8 DLST TAFAZZIN NR0B1 PIERCE1 DDIT4L RPUSD1 GPX1 DPEP2 IFT57 PTCD2 ENTPD5 POLE4 MADCAM1 SERBP1 INIP SIK3 USP18 DFFA SLC35E1 KCTD19 LRRC36 ZPR1 TP53BP1
COX7A1 RAB20 PACSIN3 B3GALNT2 ACADL HSD11B2 MRPL34 RNF39 GCSH EXOSC6 PTPN18 RAP1GDS1 SYCP2L TMEM176A NACAD RAB32 NEURL2 RC3H2 PDRG1 PXMP2 RMND5B FZD5 STX1A NFAM1 CYB5A
AMFR MMP17 CCND2 RBX1 OTOF PDZK1 OSCAR NDUFA3 MTPN SND1 ZNF630 DPP3 NUAK2 WFDC3 DNTTIP1 PRTFDC1 ANKLE2 OR2AE1 SNAP29 NOM1 MAGED4 ERCC6L DDRGK1 TMEM267 CARS1
MARCHF6 SPSB1 PRAC1 RAB1B ADM5 MAGI3 SLC23A1 DAAM1 DCAF12 ACVRL1 ACSM6 ZNF552 ERI3 TMEM234 DGKD SDE2 FOXD4L5 PURB RWDD4 TFB2M CNST PPHLN1 YAF2 MINDY4 ZNF367
